CREB3L2 (cAMP responsive element binding protein 3 like 2)
Homo sapiens, ChIP-Atlas target genes

Method: ChIP-seq peaks within 1 kb of the transcription start site, averaged over public experiments; at most 1,000 genes are listed

Genes ranked by mean peak score (89):
MTRNR2L2, MTRNR2L8, RGPD2, RGPD1, SEC24C, ZNF649, SEC31A, ZFPL1, CDCA5, SURF4, SND1, CALU, TMED9, TMED2, AKR1A1, ATL3, GFPT1, SEC13, SETD5, GOLGA3, TMEM263, MTRNR2L9, ZCCHC7, COPB2, SEC22B,
SEC24A, CLTC, USO1, SF3B2, ARF4, GOLGA5, TRIM33, YIF1A, ERCC1, TVP23B, LRRC59, COPG1, PDXDC1, TMEM214, COG3, ZNF783, ANAPC5, GORASP2, SCYL1, GMPPA, ASPSCR1, HENMT1, PTOV1, XBP1, DSN1,
MCMDC2, GMPPB, RRP1B, HSF2BP, TARBP2, IMPACT, PDIA5, CFAP410, BAIAP2, SCFD1, MRPL1, TIMMDC1, COPZ1, NEK3, ALDH3B2, SPRYD3, KLHL35, POP7, RABAC1, UTP11, USP48, RAB5A, EIF2AK3, EFHB, STIP1,
SLC30A5, SRSF6, GREB1, STT3A, RAB2A, PLPP5, P4HB, NUFIP2, LIG3, ARHGEF7, SART1, SLC39A7, RXRB, ATF5
